Set: Golgi-to-ER retrograde transport
Species: Homo sapiens
Database: Harmonizome dataset Reactome Pathways 2024
Link: https://reactome.org/PathwayBrowser/#/R-HSA-8856688
Set type: pathway
Association: protein-pathway associations from curated pathways
Measurement: association by literature curation

Genes (134):
- DYNC1I2 (dynein cytoplasmic 1 intermediate chain 2)
- COPB2 (coat protein complex I subunit beta 2)
- BICD1 (BICD cargo adaptor 1)
- KIF18A (kinesin family member 18A)
- ARFGAP1 (ARF GTPase activating protein 1)
- KIF6 (kinesin family member 6)
- DYNC1LI1 (dynein cytoplasmic 1 light intermediate chain 1)
- CAPZA1 (capping actin protein of muscle Z-line subunit alpha 1)
- KIF5C (kinesin family member 5C)
- KLC2 (kinesin light chain 2)
- KIF4B (kinesin family member 4B)
- TUBB1 (tubulin beta 1 class VI)
- KIF25 (kinesin family member 25)
- KIF4A (kinesin family member 4A)
- TUBA8 (tubulin alpha 8)
- RAB6A (RAB6A, member RAS oncogene family)
- TUBB3 (tubulin beta 3 class III)
- TMED9 (transmembrane p24 trafficking protein 9)
- RAB6B (RAB6B, member RAS oncogene family)
- GALNT2 (polypeptide N-acetylgalactosaminyltransferase 2)
- ARCN1 (archain 1 coat protein complex I subunit delta)
- BNIP1 (BCL2 interacting protein 1)
- AGPAT3 (1-acylglycerol-3-phosphate O-acyltransferase 3)
- ARFGAP3 (ARF GTPase activating protein 3)
- KIF15 (kinesin family member 15)
- KDELR2 (KDEL endoplasmic reticulum protein retention receptor 2)
- DCTN2 (dynactin subunit 2)
- KIF11 (kinesin family member 11)
- COPZ1 (coat protein complex I subunit zeta 1)
- KIF23 (kinesin family member 23)
- KIF22 (kinesin family member 22)
- RAB3GAP2 (RAB3 GTPase activating non-catalytic protein subunit 2)
- KIF26A (kinesin family member 26A)
- ARF5 (ARF GTPase 5)
- KIF21B (kinesin family member 21B)
- ARF1 (ARF GTPase 1)
- NAPA (NSF attachment protein alpha)
- CENPE (centromere protein E)
- DCTN5 (dynactin subunit 5)
- KDELR3 (KDEL endoplasmic reticulum protein retention receptor 3)
- NAPB (NSF attachment protein beta)
- DCTN3 (dynactin subunit 3)
- ARFGAP2 (ARF GTPase activating protein 2)
- TMED10 (transmembrane p24 trafficking protein 10)
- CAPZA2 (capping actin protein of muscle Z-line subunit alpha 2)
- COPA (coat protein complex I subunit alpha)
- PLA2G6 (phospholipase A2 group VI)
- TUBA1C (tubulin alpha 1c)
- RAB18 (RAB18, member RAS oncogene family)
- TUBA3C (tubulin alpha 3c)
- KIF5B (kinesin family member 5B)
- TUBB2B (tubulin beta 2B class IIb)
- DYNLL2 (dynein light chain LC8-type 2)
- KIF9 (kinesin family member 9)
- KIFC2 (kinesin family member C2)
- DCTN4 (dynactin subunit 4)
- STX18 (syntaxin 18)
- KIF2B (kinesin family member 2B)
- RINT1 (RAD50 interactor 1)
- COPZ2 (coat protein complex I subunit zeta 2)
- NBAS (NBAS subunit of NRZ tethering complex)
- NSF (N-ethylmaleimide sensitive factor, vesicle fusing ATPase)
- PLA2G4A (phospholipase A2 group IVA)
- KIF3C (kinesin family member 3C)
- TUBB4A (tubulin beta 4A class IVa)
- KIFAP3 (kinesin associated protein 3)
- KLC1 (kinesin light chain 1)
- TUBAL3 (tubulin alpha like 3)
- DYNC1H1 (dynein cytoplasmic 1 heavy chain 1)
- DCTN6 (dynactin subunit 6)
- KIF27 (kinesin family member 27)
- DYNC1I1 (dynein cytoplasmic 1 intermediate chain 1)
- TUBB2A (tubulin beta 2A class IIa)
- KIF1A (kinesin family member 1A)
- ZW10 (zw10 kinetochore protein)
- TUBB4B (tubulin beta 4B class IVb)
- CAPZA3 (capping actin protein of muscle Z-line subunit alpha 3)
- SEC22B (SEC22 homolog B, vesicle trafficking protein)
- KIF20A (kinesin family member 20A)
- KIF12 (kinesin family member 12)
- TUBA4A (tubulin alpha 4a)
- TUBB8 (tubulin beta 8 class VIII)
- ACTR10 (actin related protein 10)
- GBF1 (golgi brefeldin A resistant guanine nucleotide exchange factor 1)
- USE1 (unconventional SNARE in the ER 1)
- COPG1 (coat protein complex I subunit gamma 1)
- KIF21A (kinesin family member 21A)
- KIF5A (kinesin family member 5A)
- KDELR1 (KDEL endoplasmic reticulum protein retention receptor 1)
- PAFAH1B1 (platelet activating factor acetylhydrolase 1b regulatory subunit 1)
- TUBA4B (tubulin alpha 4b)
- TMED2 (transmembrane p24 trafficking protein 2)
- RAB1A (RAB1A, member RAS oncogene family)
- TUBB8B (tubulin beta 8B)
- KLC4 (kinesin light chain 4)
- KIF1B (kinesin family member 1B)
- KIF3B (kinesin family member 3B)
- TMED7 (transmembrane p24 trafficking protein 7)
- TUBA1B (tubulin alpha 1b)
- TUBA1A (tubulin alpha 1a)
- KIF26B (kinesin family member 26B)
- KIF1C (kinesin family member 1C)
- BICD2 (BICD cargo adaptor 2)
- KIF3A (kinesin family member 3A)
- DCTN1 (dynactin subunit 1)
- PAFAH1B2 (platelet activating factor acetylhydrolase 1b catalytic subunit 2)
- TUBA3E (tubulin alpha 3e)
- KIF2A (kinesin family member 2A)
- ARF4 (ARF GTPase 4)
- RAB1B (RAB1B, member RAS oncogene family)
- ARF3 (ARF GTPase 3)
- KLC3 (kinesin light chain 3)
- COPG2 (coat protein complex I subunit gamma 2)
- COPB1 (coat protein complex I subunit beta 1)
- KIF20B (kinesin family member 20B)
- KIF18B (kinesin family member 18B)
- DYNLL1 (dynein light chain LC8-type 1)
- GALNT1 (polypeptide N-acetylgalactosaminyltransferase 1)
- ACTR1A (actin related protein 1A)
- KIF13B (kinesin family member 13B)
- KIF16B (kinesin family member 16B)
- RAB3GAP1 (RAB3 GTPase activating protein catalytic subunit 1)
- COPE (coat protein complex I subunit epsilon)
- KIFC1 (kinesin family member C1)
- PAFAH1B3 (platelet activating factor acetylhydrolase 1b catalytic subunit 3)
- KIF19 (kinesin family member 19)
- DYNC1LI2 (dynein cytoplasmic 1 light intermediate chain 2)
- RACGAP1 (Rac GTPase activating protein 1)
- TUBB6 (tubulin beta 6 class V)
- KIF2C (kinesin family member 2C)
- NAPG (NSF attachment protein gamma)
- CAPZB (capping actin protein of muscle Z-line subunit beta)
- TMED3 (transmembrane p24 trafficking protein 3)
- SURF4 (surfeit 4)
